microRNA set: CCT3
Species: Homo sapiens
Database: miEAA, miRTarBase mature

microRNAs (11):
hsa-miR-1301-3p, hsa-miR-34a-5p, hsa-miR-124-3p, hsa-miR-320b, hsa-miR-221-3p, hsa-miR-330-5p, hsa-miR-183-5p, hsa-miR-16-5p, hsa-miR-151a-5p, hsa-miR-103a-3p, hsa-miR-320a-3p
